RPUSD2
Homo sapiens, Harmonizome dataset Pathway Commons Protein-Protein Interactions

RNA pseudouridylate synthase domain containing 2.  (NCBI Entrez Gene Database, 27079)

Link: http://www.ncbi.nlm.nih.gov/gene/27079
Set type: interacting protein
Association: protein-protein associations from low-throughput or high-throughput protein-protein interaction data
Measurement: association by data aggregation

Genes (217):
PRPF31 RPS13 NOP9 CSTF2 ASPH ILF2 RPL22 HSPA8 ELAVL1 RPL24 HNRNPH1 TSLIG3C ESRP2 GTF2A1 PRPF19 APP LUC7L3 DDX5 XRN2 BYSL CPSF6 NUDT21 SART1 PABPN1 XRCC6
WDR12 MORF4L2 EIF2S1 CENPV SNRNP200 ZC3HAV1 SPATS2L RPL19 SSB HEXIM1 CELF1 RPS3 SRSF2 RPS24 HNRNPD FUBP3 GRB7 MRM1 SGPL1 MRPS9 AARSD1 PLRG1 CDC5L POLR3C RAMAC
RTCB C19orf53 PTBP1 TSLIG2 IGF2BP2 GTF2E1 H1-0 POLRMT NUCLEOLIN MPG FBL CPSF7 IGF2BP3 CCDC59 DDX3X RPS9 HDLBP ERI1 RBM14 STAU1 MRPL11 ILF3 LSM2 U2AF2 RPL17
SRSF3 DNAJC9 GORASP2 H1-10 RPL32 RPS11 TRIM56 RBM39 HNRNPA3 LRPPRC TSLIG3B SRSF4 RPS7 SNF8 HNRNPH3 RPS23 HSPA9 LZTFL1 DDX17 SH3GLB2 G3BP2 UBC NXF1 STRBP RPL26L1
GRSF1 TSLIG3A POLDIP3 RPL31 RPL3 RPL23A HNRNPM RPS4Y1 NSUN4 CAPRIN1 RPS4X SRSF5 TFPI LIN28B EIF2S2 PEG10 IMP3 XRCC5 RPL38 SNRPD3 DHX9 HARS1 USP10 DDX1 RPS15A
MARK2 DDX21 TOP1 SRSF1 ME1 TBCD CMAS RPL27A RPL8 USP39 HNRNPU EFTUD2 CNBP EWSR1 TARDBP SFPQ RPS3A IGF2BP1 METTL16 RBMX HNRNPR RPS8 NONO SRP14 FUBP1
RPS14 RTCA G3BP1 DDX6 ALYREF MAP4 RPS25 RPS10 PES1 POLR3A RPS6 ZFP91 RPS29 MPHOSPH10 RTRAF SRSF7 KHSRP ACBD3 TTC1 LSM14B RNMT H4C6 UGDH TMEM214 MOGS
EIF2AK2 SLIRP SSBP1 RPS18 EIF2S3 RPL26 RPL23 LUC7L2 MRPL22 SRP9 HNRNPH2 MYBBP1A RPL35 TFB2M DUS3L DDX18 YBX1 HNRNPAB POLR1C GRWD1 FUS SF3B2 MRPS23 SRSF6 SYNCRIP
NSUN2 HSPA1B HNRNPA1 ZNF787 LRRC59 GRB2 POLR2E HNRNPA0 TRMT2A LUC7L RBM10 TFAM RPS26 RPS2 CIRBP HNRNPF MRPS2
